# GO0032000 positive regulation of fatty acid beta oxidation

Organism: Mus musculus
Source: miEAA, miRWalk GO mature

microRNAs (3):
- mmu-miR-7b-5p
- mmu-miR-145a-5p
- mmu-miR-758-3p
